Organism: Mus musculus
Source: miEAA, miRPathDB WikiPathways mature

microRNAs (8):
mmu-miR-106b-5p, mmu-miR-146b-5p, mmu-miR-18b-5p, mmu-miR-20a-5p, mmu-miR-23b-3p, mmu-miR-24-2-5p, mmu-miR-27b-3p, mmu-miR-34a-3p

microRNA set: BMP Signaling Pathway in Eyelid Development
